Organism: Caenorhabditis elegans
Source: WormBase phenotype annotations

Genes whose perturbation gives this phenotype (1):
- nst-1 (Guanine nucleotide-binding protein-like 3 homolog): (allele) WBPaper00032132

Phenotype: blast cell proliferation reduced
The processes governing the expansion of blast cell populations vary, such that cell populations are decreased compared to control.
Identifier: WBPhenotype:0000240
Parent terms: is a cell proliferation reduced
